Organism: Xenopus laevis
Source: Alliance of Genome Resources disease annotations
Evidence codes: IEA electronic annotation

Associated genes (2):
- sppl2a.S (signal peptide peptidase like 2A S homeolog): implicated via orthology, IEA based on SPPL2A (Hsa)
- sppl2a.L (signal peptide peptidase like 2A L homeolog): implicated via orthology, IEA based on SPPL2A (Hsa)

Disease: immunodeficiency 86
A T cell deficiency that is characterized by susceptibility to mycobacterial disease after exposure to BCG vaccine and that has material basis in homozygous mutation in the SPPL2A gene on chromosome 15q21.
Identifier: DOID:0061056
Synonyms: IMD86; immunodeficiency 86, mycobacteriosis
Parent terms: is a autosomal recessive disease; is a T cell deficiency; is a Mycobacterium Infections
